Gene list: HLA-F-AS1
Species: Homo sapiens
Database: Enrichr library lncHUB lncRNA Co-Expression
Set type: genes whose expression correlates most with the named gene across public RNA-seq samples
Resource: https://amp.pharm.mssm.edu/lnchub/

Genes (100):
- ABCB5 (ATP binding cassette subfamily B member 5)
- ABCD1 (ATP binding cassette subfamily D member 1)
- ACCSL (1-aminocyclopropane-1-carboxylate synthase homolog (inactive) like)
- AMDHD2 (amidohydrolase domain containing 2)
- ANXA5 (annexin A5)
- APOL3 (apolipoprotein L3)
- BTN2A1 (butyrophilin subfamily 2 member A1)
- BTN2A2 (butyrophilin subfamily 2 member A2)
- BTN3A1 (butyrophilin subfamily 3 member A1)
- BTN3A2 (butyrophilin subfamily 3 member A2)
- BTN3A3 (butyrophilin subfamily 3 member A3)
- C10orf90 (chromosome 10 open reading frame 90)
- CA14 (carbonic anhydrase 14)
- CABLES1 (Cdk5 and Abl enzyme substrate 1)
- CAPN3 (calpain 3)
- CARD16 (caspase recruitment domain family member 16)
- CDK2 (cyclin dependent kinase 2)
- CEMP1 (cementum protein 1)
- CLCN7 (Cl-/H+ antiporter 7)
- CRTAP (cartilage associated protein)
- CYP27A1 (cytochrome P450 family 27 subfamily A member 1)
- DUSP22 (dual specificity phosphatase 22)
- DUSP3 (dual specificity phosphatase 3)
- EMP3 (epithelial membrane protein 3 (MAM blood group))
- FAM167B (family with sequence similarity 167 member B)
- FBXO7 (F-box protein 7)
- GAS2L3 (growth arrest specific 2 like 3)
- GBP2 (guanylate binding protein 2)
- GLMP (glycosylated lysosomal membrane protein)
- GPR143 (G protein-coupled receptor 143)
- GSTO1 (glutathione S-transferase omega 1)
- GYPC (glycophorin C (Gerbich blood group))
- HEXA (hexosaminidase subunit alpha)
- HLA-A (major histocompatibility complex, class I, A)
- HLA-B (major histocompatibility complex, class I, B)
- HLA-E (major histocompatibility complex, class I, E)
- HLA-F (major histocompatibility complex, class I, F)
- HLA-G (major histocompatibility complex, class I, G)
- HPS1 (HPS1 biogenesis of lysosomal organelles complex 3 subunit 1)
- HPS5 (HPS5 biogenesis of lysosomal organelles complex 2 subunit 2)
- IFFO1 (intermediate filament family orphan 1)
- IRF4 (interferon regulatory factor 4)
- KCNAB2 (potassium voltage-gated channel subfamily A regulatory beta subunit 2)
- LMF2 (lipase maturation factor 2)
- LRRN4CL (LRRN4 C-terminal like)
- LZTS1 (leucine zipper tumor suppressor 1)
- MAP3K3 (mitogen-activated protein kinase kinase kinase 3)
- MFSD12 (major facilitator superfamily domain containing 12)
- MICA (MHC class I polypeptide-related sequence A)
- MITF (melanocyte inducing transcription factor)
- MLANA (melan-A)
- NFKBIE (NFKB inhibitor epsilon)
- NQO2 (N-ribosyldihydronicotinamide:quinone dehydrogenase 2)
- OPTN (optineurin)
- OR7A5 (olfactory receptor family 7 subfamily A member 5)
- OSTM1 (osteoclastogenesis associated transmembrane protein 1)
- PAG1 (phosphoprotein membrane anchor with glycosphingolipid microdomains 1)
- PAX3 (paired box 3)
- PIK3CD (phosphatidylinositol-4,5-bisphosphate 3-kinase catalytic subunit delta)
- PLEKHO2 (pleckstrin homology domain containing O2)
- PLXNC1 (plexin C1)
- PMEL (premelanosome protein)
- PPT2 (palmitoyl-protein thioesterase 2)
- PPT2-EGFL8 (PPT2-EGFL8 readthrough (NMD candidate))
- PSMB8 (proteasome 20S subunit beta 8)
- PSMB9 (proteasome 20S subunit beta 9)
- PYHIN1 (pyrin and HIN domain family member 1)
- RAB32 (RAB32, member RAS oncogene family)
- RENBP (renin binding protein)
- RGS20 (regulator of G protein signaling 20)
- RIPK1 (receptor interacting serine/threonine kinase 1)
- SDCBP (syndecan binding protein)
- SETDB2 (SET domain bifurcated histone lysine methyltransferase 2)
- SFXN3 (sideroflexin 3)
- SHFL (shiftless antiviral inhibitor of ribosomal frameshifting)
- SLC15A4 (solute carrier family 15 member 4)
- SLC24A5 (solute carrier family 24 member 5)
- SLC45A2 (solute carrier family 45 member 2)
- SOX10 (SRY-box transcription factor 10)
- SP100 (SP100 nuclear body protein)
- ST3GAL6 (ST3 beta-galactoside alpha-2,3-sialyltransferase 6)
- STAT2 (signal transducer and activator of transcription 2)
- STAT5A (signal transducer and activator of transcription 5A)
- STX7 (syntaxin 7)
- SYDE1 (synapse defective Rho GTPase activating protein 1)
- TAP1 (transporter 1, ATP binding cassette subfamily B member)
- TAP2 (transporter 2, ATP binding cassette subfamily B member)
- TBC1D7 (TBC1 domain family member 7)
- TEKTIP1 (tektin bundle interacting protein 1)
- TMEM140 (transmembrane protein 140)
- TNFRSF14 (TNF receptor superfamily member 14)
- TPP1 (tripeptidyl peptidase 1)
- TRPM1 (transient receptor potential cation channel subfamily M member 1)
- TRPV2 (transient receptor potential cation channel subfamily V member 2)
- TSPAN10 (tetraspanin 10)
- TSPAN4 (tetraspanin 4)
- VAT1 (vesicle amine transport 1)
- WDFY1 (WD repeat and FYVE domain containing 1)
- WDR81 (WD repeat domain 81)
- ZCCHC9 (zinc finger CCHC-type containing 9)
